Organism: Homo sapiens
Source: Human Phenotype Ontology gene annotations

Genes with this phenotype in their diseases (6):
- TRANK1 (tetratricopeptide repeat and ankyrin repeat containing 1): Kleine-Levin syndrome (ORPHA:33543, frequent)
- TBC1D24 (TBC1 domain family member 24): Myoclonic epilepsy of infancy (ORPHA:86909, frequent)
- RNF168 (ring finger protein 168): RIDDLE syndrome (ORPHA:420741, occasional)
- CPLX1 (complexin 1): Myoclonic epilepsy of infancy (ORPHA:86909, frequent)
- SLC6A8 (solute carrier family 6 member 8): creatine transporter deficiency (OMIM:300352)
- SCN8A (sodium voltage-gated channel alpha subunit 8): Myoclonic epilepsy of infancy (ORPHA:86909, frequent)

Phenotype: Poor hand-eye coordination
Identifier: HP:0007057
Parent terms: is a Incoordination
